Organism: Mus musculus
Source: Gene Ontology annotations
Aspect: biological process
Evidence codes: IBA biological aspect of ancestor; IEA electronic annotation; IMP mutant phenotype; ISO sequence orthology; ISS sequence or structural similarity; NAS non-traceable author statement

Genes annotated directly (16):
- 4933427D14Rik (RIKEN cDNA 4933427D14 gene): involved in, IEA
- Ccdc57 (coiled-coil domain containing 57): involved in, ISS; IBA; ISO
- Ccp110 (centriolar coiled coil protein 110): involved in, IEA; IBA; ISO
- Cdk2 (cyclin dependent kinase 2): involved in, IEA; ISO
- Cep152 (centrosomal protein 152): involved in, IMP PMID:24240477; IBA; IEA; ISO
- Cep192 (centrosomal protein 192): involved in, NAS PMID:18207742
- Cep295 (centrosomal protein 295): involved in, ISS; ISO
- Cep44 (centrosomal protein 44): involved in, ISS; IBA; IEA; ISO
- Cep63 (centrosomal protein 63): acts upstream of or within, IMP (occurs in spermatocyte) PMID:26158450 | involved in, IMP PMID:24240477; IBA; ISO
- Cep85 (centrosomal protein 85): involved in, ISS; IEA; ISO
- Cntrob (centrobin, centrosomal BRCA2 interacting protein): involved in, IEA; ISS; IBA; ISO
- Cpap: acts upstream of or within, IMP PMID:24706806 | involved in, ISS; IEA; ISO
- Plk4 (polo like kinase 4): involved in, NAS PMID:18207742; IMP PMID:24240477; ISS; IEA; 1 more
- Poc1b (POC1 centriolar protein B): involved in, ISS; IEA; ISO
- Sass6 (SAS-6 centriolar assembly protein): involved in, ISS; IBA; IEA; ISO
- Wdr62 (WD repeat domain 62): involved in, IBA; ISO

Genes annotated directly: involved in, IBA; IEA; ISO (4):
- Cdk5rap2 (CDK5 regulatory subunit associated protein 2)
- Cep135 (centrosomal protein 135)
- Cep72 (centrosomal protein 72)
- Cetn2 (centrin 2)

Genes annotated directly: involved in, IBA (4):
Cetn1 Cetn4 Deup1 Rttn

Shown not to apply (1):
- Ofd1: involved in, IMP PMID:20230748

Complexes and other annotated entities (1):
- CEP192-PLK4 complex: involved in, NAS PMID:18207742

Further genes annotated to more specific terms (3):
Poc5, Wdr90, C2cd3

GO term: centriole replication
The cell cycle process in which a daughter centriole is formed perpendicular to an existing centriole. An immature centriole contains a ninefold radially symmetric array of single microtubules; mature centrioles consist of a radial array of nine microtubule triplets, doublets, or singlets depending upon the species and cell type. Duplicated centrioles also become the ciliary basal body in cells that form cilia during G0.
Identifier: GO:0007099
Synonyms: centriole duplication
Parent terms: is a cell cycle process; is a centriole assembly; part of centrosome duplication
Child terms with annotated genes: centriole elongation (4)
